# homocystinuria

Organism: Xenopus tropicalis
Source: Alliance of Genome Resources disease annotations
Evidence codes: IEA electronic annotation

An amino acid metabolic disorder that involves an accumulation of homocysteine in the serum and an increased excretion of homocysteine in the urine.

Associated genes (6):
- cbs (cystathionine-beta-synthase): implicated via orthology, IEA based on CBS (Hsa), CYS4 (Sce), Cbs (Dme), Cbs (Mmu)
- cth (cystathionine gamma-lyase): implicated via orthology, IEA based on Cth (Dme)
- mmadhc (metabolism of cobalamin associated D): implicated via orthology, IEA based on MMADHC (Hsa)
- mthfr (methylenetetrahydrofolate reductase (NAD(P)H)): implicated via orthology, IEA based on MTHFR (Hsa)
- mtrr (5-methyltetrahydrofolate-homocysteine methyltransferase reductase): implicated via orthology, IEA based on MTRR (Hsa)
- thap11 (THAP domain containing 11): implicated via orthology, IEA based on THAP11 (Hsa)

Further genes annotated to more specific terms (5):
mtr, lmbrd1, mmachc, prdx1, hcfc1

Identifier: DOID:9263
Synonyms: CBS Deficiencies; CBS Deficiency; CBS-RELATED CONDITION; CLASSIC HOMOCYSTINURIA; Cystathionine Beta Synthase Deficiency; Cystathionine beta Synthase Deficiency Disease
Parent terms: is a connective tissue disease; is a Metabolic Brain Diseases, Inborn; is a amino acid metabolic disorder; is a hyperhomocysteinemia
Child terms with annotated genes: Methylmalonic Aciduria and Homocystinuria (7); Homocystinuria-Megaloblastic Anemia (1)
